eye pigmentation
Danio rerio, Gene Ontology annotations

Establishment of a pattern of pigment in the eye of an organism.

Identifier: GO:0048069
Parent terms: is a developmental pigmentation
Child terms with annotated genes: eye pigment metabolic process (1)
Aspect: biological process
Evidence codes: IMP mutant phenotype

Genes annotated directly (4):
- atp6v1h (ATPase H+ transporting V1 subunit H): involved in, IMP PMID:18836173
- pmela (premelanosome protein a): acts upstream of or within, IMP PMID:16024012; IMP PMID:37833870
- tyr (tyrosinase): acts upstream of or within, IMP PMID:33416493
- vps18 (VPS18 core subunit of CORVET and HOPS complexes): acts upstream of or within, IMP PMID:16827750

Further genes annotated to more specific terms (1):
- bbs4 (Bardet-Biedl syndrome 4)
